Organism: Xenopus tropicalis
Source: Gene Ontology annotations
Aspect: molecular function
Evidence codes: IBA biological aspect of ancestor; IEA electronic annotation

Genes annotated directly (2):
- abhd3 (abhydrolase domain containing 3): enables, IEA; IBA
- lipc (lipase C, hepatic type): enables, IEA; IBA

Genes annotated directly: enables, IBA (20):
- lipg (lipase, endothelial)
- LOC100486017 (pancreatic triacylglycerol lipase)
- LOC100486161 (pancreatic triacylglycerol lipase)
- LOC100487482 (pancreatic triacylglycerol lipase)
- LOC100488279 (pancreatic triacylglycerol lipase)
- LOC100489174 (pancreatic lipase-related protein 2)
- LOC100495765 (uncharacterized LOC100495765)
- LOC101733311
- LOC116406655
- LOC116406863
- LOC394967 (pancreatic lipase)
- lpl (lipoprotein lipase)
- pla1a
- plaat1
- plaat3
- plaat4
- pnlip (pancreatic lipase)
- pnliprp1 (pancreatic lipase-related protein 1)
- pnliprp2 (pancreatic lipase-related protein 2)
- pnliprp3 (pancreatic lipase-related protein 3)

GO term: glycerophospholipid phospholipase A1 activity
Catalysis of the reaction: a 1,2-diacyl-sn-glycero-3-phospholipid + H2O = a 2-acyl-sn-glycero-3-phospholipid + a fatty acid + H+. Note that the substrate has a diacyl group attached to the glycerol group.
Identifier: GO:0008970
Parent terms: is a A1-type glycerophospholipase activity
